Organism: Mus musculus
Source: miEAA, miRTarBase mature

microRNAs (2):
mmu-miR-149-5p, mmu-miR-455-5p

microRNA set: Calr
